Organism: Homo sapiens
Source: ChEA3 tissue library, liver
Content: genes co-expressed with the factor in samples of this tissue

Co-expressed genes (300):
FAM90A12, OR7E94P, CDKL3, RP11-452D2.1, IL22, RP11-29O13.1, AE000661.36, UBTFL3, KLF3P2, FAM166AP2, AC012306.2, MARK2P10, RP11-586E1.1, B3GNTL1P1, PDCL3P3, OR10AH1P, RP4-630J13.1, AC117490.2, RP11-603J24.7, CACNA1G, UBTFL6, CAMKMT, CSRP3, UQCRBP2, MB,
KCNJ1, BMS1P13, DEFT1P2, RP11-108B14.1, MYOZ2, LSM3P5, EFCAB9, MYL2, BMS1P9, EEF1A1P1, BMS1P17, VDAC3P1, RP11-1G11.2, RP11-1109M24.7, PDSS1P2, RP13-685P2.8, AC092580.1, LAMTOR3P2, RPL21P119, CTC-412M14.6, AC083855.5, VENTXP2, PPP3R2, RP11-667M19.1, CTC-344H19.6,
CT476828.20, AMER2, RP11-544M22.3, RP5-827A12.2, RP11-156G14.6, NDUFA3P3, SNRPEP5, TMEM174, RPS7P1, OPRM1, RP11-161N3.3, CLDN8, DUX4L19, AC000111.4, RP11-432M8.5, CT476828.21, CT476828.5, RP3-343K2.4, RPL36AP29, PIGCP2, RPL3P11, RP11-10I6.2, RP11-321E2.2, AC255093.2, HNRNPA1P22,
DUX4L16, AC019206.1, RP11-107P7.6, CA6, RP4-631H13.4, NPM1P30, CCT6B, SMYD1, CHRNB4, NDUFB4P6, SSX13P, ROCK1P1, TOX4P1, CENPUP2, STON1-GTF2A1L, RP11-574M7.1, AC008264.4, SYNPO2L, ABCC6P2, RP11-15E18.5, PRM3, REXO1L6P, MYH7, NPHS2, MTRF1LP1,
GAD2, TMC2, RGR, ZSCAN22, PPP1R3A, RP4-796I17.5, NEXMIF, RP1-62D2.4, OR14C36, XIRP1, RP11-241F15.3, MTND3P25, GUSBP6, TRAV35, OR2T1, DAOA, STYXL2, RP11-567O18.1, DNAH3, DUX4L17, USP17L11, RP11-187C18.4, RP1-272E8.1, DUX4L25, SPAG11A,
CNGB1, RP11-265D19.7, RP11-532L16.1, RP11-123J14.4, RPSAP37, OR4A11P, H2AZP6, PABPC1P8, FXNP1, RP11-1060J15.5, RP11-482L11.1, IGKV1D-12, IL20, OR5BE1P, RP5-1073F15.1, RP4-635A23.4, IQCF3, RP11-313I2.7, RP11-814E24.1, TRBV24-1, CKM, AE000660.4, MYBPC3, CNGB3, DUX4L26,
RP3-393P12.1, DNM1P34, FAM86FP, CDC27P1, AL355480.3, NLRP8, RBMX2, FAM90A24, OR11A1, RP11-231P20.5, ZNF971P, HPF1, BLZF2P, ZNF705G, PCDH15, SERTAD4BP, VWA3B, PRPS1P1, SDCBPP1, YBX1P9, C5orf47, RPL4P1, REXO1L2P, AC009299.4, RP1-241P17.7,
NANOGNB, PPP1R26P3, RP5-905H7.6, ADGRG4, DEFB129, IFT22, RP11-357G3.2, BRD7P6, PABPC1P6, PRAMEF28P, PAPOLG, OR4G3P, CTD-2535P7.2, CTC-412M14.5, RP11-90K18.1, RP11-749H20.3, AC171558.1, NHP2P1, HNRNPKP2, IRX1P1, RPL3L, HMGB1P24, RP4-633I8.3, RPS7P7, RPL12P29,
MAGOH3P, RP11-142L1.3, RPL15P18, CYP4F30P, RP11-362I1.2, SLC6A5, OR5M13P, EPPIN, SPZ1, ZNF774, PATE4, LINC02898, RPL9P30, FAM90A13, RP11-174C7.3, FMO11P, RP11-684B20.1, TRAV8-6, BMS1P11, RP11-58A11.2, MTATP6P25, TMCO5A, AC079355.1, GRIK3, ITPRID1,
SCN10A, RPL7L1P1, IGIP, PRDM7, PABPC1P13, ADGRF5P1, CCNT2P1, RP11-629O1.3, AP002962.1, TSPAN19, RBPJP2, H2BC19P, FABP12P1, OR4G1P, SVBP, AC094019.4, SUCLG2P4, OR4A19P, DNAH9, SLC14A2, RPL29P2, CDC42P1, RP11-15D14.1, OR4A9P, ARL14EP,
RP11-149F8.3, TRIP4, ASB5, FAM209B, SCAI, FAM186A, AGBL1, STMN4, AC003045.1, AARD, RP11-693N9.2, HSFY1P1, ASB7, SLC25A36P1, RP11-460G11.2, RP11-522B15.1, RP11-172C16.5, SLC17A6, PRR20C, PTCHD1, PLA2G4D, CTB-118P15.3, RPS6P23, MTRES1, RP11-349G13.1,
BX072566.1, AC005776.1, AC138744.2, DELEC1, PGBD4P6, MAGEB4, AC007347.1, MGAT4D, ADAM7, CAPS2, OR2M5, C8orf34, GABRA5, DEFB128, NR2E1, YBX1P6, SMCO1, OR8H1, KB-288A10.17, CCDC169, RP11-80N2.2, RP4-736I12.1, AC009961.5, USP17L2, OR5AC4P

Transcription factor: FOXD4L5 (forkhead box D4 like 5)
